Organism: Mus musculus
Source: Gene Ontology annotations
Aspect: biological process
Evidence codes: IGI genetic interaction; IMP mutant phenotype

Genes annotated directly (4):
- Hoxa5 (homeobox A5): acts upstream of or within, IMP PMID:9441679
- Lrp6 (low density lipoprotein receptor-related protein 6): acts upstream of or within, IGI with Rspo2 PMID:18256198
- Rspo2 (R-spondin 2): acts upstream of or within, IGI with Lrp6 PMID:18256198
- Wnt7b (WNT family member 7B): acts upstream of or within, IMP PMID:18367557

GO term: trachea cartilage morphogenesis
The process in which the anatomical structures of cartilage in the trachea are generated and organized.
Identifier: GO:0060535
Parent terms: is a cartilage morphogenesis; part of trachea morphogenesis; part of trachea cartilage development
